# Duodenitis

Organism: Homo sapiens
Source: Harmonizome dataset DISEASES Text-mining Gene-Disease Association Evidence Scores 2025
Set type: disease
Association: gene-disease associations from automated text-mining of biomedical literature
Measurement: association by text-mining

Genes (107):
ATP4A ATP12A SIGLEC8 GAST TGM2 TOR1A CRP ALB CD4 S100A8 CD8A CTLA4 GPT TNF IL5 EPX SST HRH2 IL13 CD274 RNASE2 IFNG CCL26 IL4 F2
CAPN14 IL10 DCLK1 GNAT3 PDCD1 RNASE3 IL6 IL5RA LTF LRBA TSLP CHGA IL1B DEFA5 INS IL2 CXCL8 GPT2 ACE CEACAM5 SIGLEC7 PRTN3 IL17A SERPINA1 TFF2
TRPM5 CCK SIGLEC6 CCL11 HP PLCB2 CD68 RAG1 IL3 MPO KIT KRT26 SUCNR1 NCAM1 TMEM201 CD300A F3 CYP2C19 FOXP3 TMPRSS15 IL33 MLN CD34 PTGDR2 PTGS2
AFP IL4R SCT FABP2 STIMATE-MUSTN1 CSF2 SDC1 CCR3 GKN2 MEN1 CLC MTSS2 CELA1 PTH CD5 TAC1 SELL IL25 TPO CSF3 POMC SYP MUC6 LAT2 CELA3B
TGFB1 MYO5B ACE2 HLA-DQA1 CD33 VIP HAMP
